Gene set: regulation of transforming growth factor beta receptor signaling pathway (GO:0017015)
Species: Caenorhabditis elegans
Database: WormEnrichr library GO Biological Process 2018
Set type: genes annotated to a Gene Ontology biological process

Genes (19):
che-3, daf-11, sma-6, sel-12, dbl-1, tph-1, egl-4, daf-5, sup-17, tsp-12, sma-3, bra-1, lon-1, lon-2, tsp-14, unc-2, che-2, tsp-21, sma-10
